# MP:0008817 hematoma

Organism: Mus musculus
Source: Enrichr library MGI Mammalian Phenotype 2017
Set type: genes associated with a phenotype

Genes (14):
- Braf (B-Raf proto-oncogene, serine/threonine kinase)
- Klkb1 (kallikrein B, plasma 1)
- Nog (noggin)
- Klf3 (Kruppel-like transcription factor 3 (basic))
- INS
- Zic2 (zinc finger protein of the cerebellum 2)
- Fcer1g (Fc receptor, IgE, high affinity I, gamma polypeptide)
- Cyp51 (cytochrome P450, family 51)
- Crim1 (cysteine rich transmembrane BMP regulator 1)
- Foxe3 (forkhead box E3)
- Sox18 (SRY (sex determining region Y)-box 18)
- Rtel1 (regulator of telomere elongation helicase 1)
- Tbx6 (T-box 6)
- Anp32b (acidic nuclear phosphoprotein 32 family member B)
